Organism: Homo sapiens
Source: Harmonizome dataset GO Biological Process Annotations 2025
Set type: biological process
Association: gene-biological process associations from curated gene annotations
Measurement: association by literature curation

Genes (46):
NANOS3, LGALS8, EGR3, PRKX, GIPC1, SOX18, VEGFA, MYH9, FN1, CDH13, PLEKHG5, S100A7, CALCA, STAT1, DPP4, S100A12, LOXL2, S100A2, STARD13, S100A7A, EMP2, ADGRA2, ABL1, CCN3, PTP4A3,
S100P, S100A9, GLMN, ID1, CYP1B1, TNFSF12, PRSS3, PLXND1, SCG2, NRP1, PIK3CA, PXDN, RHOA, CDH5, NR4A1, LPXN, RAB13, PIGU, FSTL1, CORO1B, S100A8

Gene set: endothelial cell migration
The orderly movement of an endothelial cell into the extracellular matrix to form an endothelium. (Gene Ontology, GO_0043542)
Link: http://amigo.geneontology.org/amigo/term/GO:0043542
